microRNA set: Restless legs syndrome
Species: Homo sapiens
Database: miEAA, MNDR precursor

microRNAs (1):
hsa-mir-330
